estrogen metabolic process
Sus scrofa, Gene Ontology annotations

The chemical reactions and pathways involving estrogens, C18 steroid hormones that can stimulate the development of female sexual characteristics. Also found in plants.

Identifier: GO:0008210
Synonyms: estrogen metabolism; oestrogen metabolic process; oestrogen metabolism
Parent terms: is a steroid metabolic process; is a hormone metabolic process
Child terms with annotated genes: estrogen biosynthetic process (9); estrogen catabolic process (1)
Aspect: biological process
Evidence codes: IBA biological aspect of ancestor; IEA electronic annotation

Genes annotated directly (3):
- CYP1A2 (cytochrome P450 family 1 subfamily A member 2): involved in, IBA; IEA
- CYP1B1 (cytochrome P450 family 1 subfamily B member 1): involved in, IBA; IEA
- HSD17B10 (hydroxysteroid 17-beta dehydrogenase 10): involved in, IBA; IEA

Genes annotated directly: involved in, IEA (5):
- CHST10 (carbohydrate sulfotransferase 10)
- CYP2D6 (cytochrome P450 family 2 subfamily D member 6)
- HSD17B4 (hydroxysteroid 17-beta dehydrogenase 4)
- HSD17B8 (hydroxysteroid 17-beta dehydrogenase 8)
- SULT1E1 (sulfotransferase family 1E member 1)

Further genes annotated to more specific terms (8):
- CYP19A2 (cytochrome P450 19A2)
- RDH8 (retinol dehydrogenase 8)
- HSD17B6 (hydroxysteroid 17-beta dehydrogenase 6)
- CYP19A1 (cytochrome P450 family 19 subfamily A member 1)
- HSD17B7 (hydroxysteroid 17-beta dehydrogenase 7)
- LOC403333 (cytochrome P450 family 19 subfamily A member 1)
- HSD17B1 (hydroxysteroid 17-beta dehydrogenase 1)
- HSD17B2 (hydroxysteroid 17-beta dehydrogenase 2)
